centriole
Homo sapiens, Harmonizome dataset GeneRIF Biological Term Annotations

A cellular organelle, found close to the nucleus in many eukaryotic cells, consisting of a small cylinder with microtubular walls, 300-500 nm long and 150-250 nm in diameter. It contains nine short, parallel, peripheral microtubular fibrils, each fibril consisting of one complete microtubule fused to two incomplete microtubules. Cells usually have two centrioles, lying at right angles to each other. At division, each pair of centrioles generates another pair and the twin pairs form the pole of the mitotic spindle. (Gene Ontology, GO_0005814)

Set type: biological term
Association: gene-biological term associations from literature-supported statements describing functions of genes
Measurement: association by literature curation

Genes (45):
- BRCA1 (BRCA1 DNA repair associated)
- CAND1 (cullin associated and neddylation dissociated 1)
- CC2D1A (coiled-coil and C2 domain containing 1A)
- CCP110 (centriolar coiled-coil protein 110)
- CDK11B (cyclin dependent kinase 11B)
- CEP120 (centrosomal protein 120)
- CEP135 (centrosomal protein 135)
- CEP152 (centrosomal protein 152)
- CEP162 (centrosomal protein 162)
- CEP164 (centrosomal protein 164)
- CEP192 (centrosomal protein 192)
- CEP250 (centrosomal protein 250)
- CEP63 (centrosomal protein 63)
- CEP76 (centrosomal protein 76)
- CETN2 (centrin 2)
- CNTROB (centrobin, centriole duplication and spindle assembly protein)
- CPAP (centrosome assembly and centriole elongation protein)
- CROCC (ciliary rootlet coiled-coil, rootletin)
- CUL1 (cullin 1)
- EGLN2 (egl-9 family hypoxia inducible factor 2)
- FBXW7 (F-box and WD repeat domain containing 7)
- KATNB1 (katanin regulatory subunit B1)
- MIR449A (microRNA 449a)
- MOB1A (MOB kinase activator 1A)
- MOB1B (MOB kinase activator 1B)
- NEDD1 (NEDD1 gamma-tubulin ring complex targeting factor)
- NPM1 (nucleophosmin 1)
- NUP62 (nucleoporin 62)
- OFD1 (OFD1 centriole and centriolar satellite protein)
- ORC1 (origin recognition complex subunit 1)
- PARD6G (par-6 family cell polarity regulator gamma)
- PCM1 (pericentriolar material 1)
- PCNT (pericentrin)
- PLK1 (polo like kinase 1)
- PLK2 (polo like kinase 2)
- PLK4 (polo like kinase 4)
- RAB11A (RAB11A, member RAS oncogene family)
- SASS6 (SAS-6 centriolar assembly protein)
- SGO1 (shugoshin 1)
- SPICE1 (spindle and centriole associated protein 1)
- STIL (STIL centriolar assembly protein)
- TTK (TTK protein kinase)
- TUBGCP6 (tubulin gamma complex component 6)
- VDAC3 (voltage dependent anion channel 3)
- XPO1 (exportin 1)
